Organism: Caenorhabditis elegans
Source: Alliance of Genome Resources curated wild-type expression

Genes expressed here (3):
- egl-18 (Putative transcription factor egl-18): (Nematoda Life Stage, in situ reporter) PMID:11532911
- elt-6 (Transcription factor elt-6): (Nematoda Life Stage, in situ reporter) PMID:11532911
- ten-1 (EGF-like domain-containing protein;Teneurin-1;Tox-GHH domain-containing protein): (Nematoda Life Stage, in situ reporter) PMID:15936327

Structure: ABprpaaapp
embryonic cell
Identifier: WBbt:0005868
Parent terms: is a embryonic cell
